regulation of exocytosis (GO:0017157)
Drosophila melanogaster, FlyEnrichr library GO Biological Process GeneRIF

Set type: genes linked to the term through PubMed papers that mention both

Genes (12):
EcR, Rala, Cdk1, foxo, Sec5, twf, Vha100-1, Syx1A, p115, Thor, Rab8, Swip-1
